Set: M14
Species: Homo sapiens
Database: Enrichr library NCI-60 Cancer Cell Lines
Set type: genes highly expressed in a cancer cell line relative to other lines
Resource: http://biogps.org/downloads/

Genes (192):
FKBP1A, KCNS3, SMG9, AP3S2, DPP6, PRC1, SRR, ABCB4, RUNX3, ITGA9, PITPNA, VAT1, TBC1D2B, GRAMD4, ARNT2, CEP15, MSRB2, UTP25, BCHE, PDLIM4, METTL9, IL12RB2, YWHAH, FAM86C1P, CSRP2,
SRPK2, CELF2, RPP25, CFAP410, SDC3, PHTF1, ST6GALNAC2, COQ7, SLC43A3, GPNMB, SLC25A4, TSPAN14, TRIB2, RAB5C, CHL1, POLR3G, CHN2, RERE, BCL2A1, STXBP1, IL16, EXTL1, PAX3, RCN3, SFXN3,
SNX10, INPP5F, SCARB1, TEX41, STX3, DHRS3, SMG6, NAV2, MYO5A, NNT, RDX, ZZEF1, UBE4B, ATP6V0E2, TTLL1, LRP8, TRPM1, ABCA5, PRPF8, CBR3, LRP2, ZNF24, MFGE8, SLC67A1-AS, GSTM4,
B3GNT2, PTPN9, NUDT4, RABEP2, ZC3H13, TRIM3, C1orf216, CNP, HACD1, TUBB4A, MECP2, ABCC5, SYNE3, IDH3A, PPM1F, MCOLN3, SHISAL1, STX7, ETNK2, TAF4, DSTYK, SLC35A5, LMNA, SNX1, TEX264,
UBA3, IFT81, ADGRG2, MED31, KIAA1549L, PTCH1, ATOX1, MLEC, IDI2-AS1, B4GALT6, DDB1, SVIL, ABHD2, CDH3, PRDM2, PSMB4, PARVB, HPS1, PMP22, CST7, SGCD, FAM86B1, TNFSF12, TULP3, ZC3H4,
ACSL1, PIK3CB, CPN1, ANKFY1, ETV5, GPR143, PKM, ASB7, MBD2, KAZN, SSH1, KCTD15, WNT1, SREBF2, GPM6B, VPS26C, CALR, GMPR, ENTREP1, ST3GAL5, PRR5, MAP3K11, TDRD7, EIF4A1, DAAM2,
SYNM, PRRX1, SLC45A2, ALDH1A3, ABR, CASP1, SLC23A2, TMEM204, MAFF, CALU, STK32B, TXLNA, WDR13, FANCI, VAMP5, SNCA, TYR, SLC25A17, PFN1, NTM, PTPN11, FXYD3, PLA2G6, TRIM2, TBC1D4,
CARD8, PAFAH1B1, KAT2B, G3BP1, ACOT7, CREBL2, FLT1, TSPO, SOX10, IQGAP1, MFSD12, PLPPR4, ARHGEF9, RYK, MARCKSL1, SLC7A8, GJB1
